microRNA set: inositol phosphate catabolic process
Species: Homo sapiens
Database: miEAA, miRPathDB GO Biological process mature

microRNAs (2):
hsa-miR-200c-5p hsa-miR-34a-5p
